Organism: Bos taurus
Source: Gene Ontology annotations
Aspect: biological process
Evidence codes: ISS sequence or structural similarity

Genes annotated directly (3):
- LMO4 (LIM domain only 4): involved in, ISS
- CIMAP3 (ciliary microtubule associated protein 3): involved in, ISS
- DSTYK: involved in, ISS

Further genes annotated to more specific terms (16):
MRNIP, ETAA1, RHOA, MT3, MAP3K7, STRADA, RAPGEF2, ADCYAP1, ITGB1BP1, PPIA, FGF1, RAP1A, LEP, TIGAR, HMGA2, CIB1

GO term: positive regulation of kinase activity
Any process that activates or increases the frequency, rate or extent of kinase activity, the catalysis of the transfer of a phosphate group, usually from ATP, to a substrate molecule.
Identifier: GO:0033674
Synonyms: up regulation of kinase activity; up-regulation of kinase activity; upregulation of kinase activity
Parent terms: is a positive regulation of phosphorylation; is a positive regulation of catalytic activity; is a regulation of kinase activity
Child terms with annotated genes: positive regulation of protein kinase activity (15); positive regulation of hexokinase activity (1)
